GO term: cortical granule exocytosis
Species: Homo sapiens
Database: Gene Ontology annotations
Description: The process of secretion by a cell that results in the release of intracellular molecules contained within a cortical granule by fusion of the vesicle with the plasma membrane of a cell. A cortical granule is a specialized secretory vesicle that is released during egg activation that changes the surface of the egg to prevent polyspermy.
Identifier: GO:0060471
Parent terms: is a calcium-ion regulated exocytosis; part of prevention of polyspermy
Aspect: biological process
Evidence codes: IEA electronic annotation; ISS sequence or structural similarity

Genes annotated directly (2):
- NLRP5 (NLR family pyrin domain containing 5): involved in, ISS
- MYH9 (myosin heavy chain 9): involved in, ISS; IEA
